# MED16

Organism: Homo sapiens
Source: Enrichr library huMAP
Set type: proteins that physically interact with the named protein or belong to its complex
Resource: http://proteincomplexes.org/

Genes (18):
- CDK19 (cyclin dependent kinase 19)
- MED12 (mediator complex subunit 12)
- MED12L (mediator complex subunit 12L)
- MED13 (mediator complex subunit 13)
- MED14 (mediator complex subunit 14)
- MED15 (mediator complex subunit 15)
- MED17 (mediator complex subunit 17)
- MED20 (mediator complex subunit 20)
- MED22 (mediator complex subunit 22)
- MED23 (mediator complex subunit 23)
- MED25 (mediator complex subunit 25)
- MED27 (mediator complex subunit 27)
- MED29 (mediator complex subunit 29)
- MED31 (mediator complex subunit 31)
- MED4 (mediator complex subunit 4)
- MED6 (mediator complex subunit 6)
- MED7 (mediator complex subunit 7)
- MED9 (mediator complex subunit 9)
